Organism: Mus musculus
Source: Gene Ontology annotations
Aspect: molecular function
Evidence codes: IBA biological aspect of ancestor; IDA direct assay; IEA electronic annotation; ISO sequence orthology; ISS sequence or structural similarity

Genes annotated directly (14):
- Hat1: enables, IBA
- Kat7: enables, IBA; IEA; ISO
- Nat8f7 (N-acetyltransferase 8 (GCN5-related) family member 7): enables, IDA PMID:25123547
- Brca2 (breast cancer 2, early onset): enables, ISO
- Atf2 (activating transcription factor 2): enables, IEA; ISO
- Naa60 (N(alpha)-acetyltransferase 60, NatF catalytic subunit): enables, ISS; IEA; ISO
- Nat8f3 (N-acetyltransferase 8 (GCN5-related) family member 3): enables, IDA PMID:25123547
- Ep300 (E1A binding protein p300): enables, IEA; ISO; ISS PMID:16325578
- Naa50 (N(alpha)-acetyltransferase 50, NatE catalytic subunit): enables, ISS; IEA; ISO
- Kat8: enables, IEA; ISO
- Usp22 (ubiquitin specific peptidase 22): contributes to, IEA; ISO
- Naa40 (N(alpha)-acetyltransferase 40, NatD catalytic subunit): enables, IEA; ISS; IBA; ISO
- Kat5: enables, IEA
- Ing3 (inhibitor of growth family, member 3): contributes to, ISS; IEA; ISO

Further genes annotated to more specific terms (9):
- Brd1 (bromodomain containing 1)
- Brpf1 (bromodomain and PHD finger containing, 1)
- Brpf3 (bromodomain and PHD finger containing, 3)
- Ing4 (inhibitor of growth family, member 4)
- Jade1 (jade family PHD finger 1)
- Jade2 (jade family PHD finger 2)
- Kat2a
- Kat6a
- Meaf6 (MYST/Esa1-associated factor 6)

GO term: histone H4 acetyltransferase activity
Catalysis of the reaction: acetyl-CoA + histone H4 = CoA + acetyl-histone H4.
Identifier: GO:0010485
Synonyms: H4 histone acetylase activity; H4 histone acetyltransferase activity
Parent terms: is a histone acetyltransferase activity
Child terms with annotated genes: histone H4K5 acetyltransferase activity (11); histone H4K8 acetyltransferase activity (11); histone H4K12 acetyltransferase activity (12); histone H4K16 acetyltransferase activity (4)
